Compound: PD228027
Species: Homo sapiens
Database: Probes & Drugs

Targets (13):
- AMPC: biochemical pActivity 4.35
- CASP3 (caspase 3): biochemical pActivity 5.27
- HPGD (15-hydroxyprostaglandin dehydrogenase): biochemical pActivity 4.4
- KDM4E (lysine demethylase 4E): biochemical pActivity 4.55
- NPC1 (NPC intracellular cholesterol transporter 1): biochemical pActivity 5.95
- PHKA2 (phosphorylase kinase regulatory subunit alpha 2): biochemical pActivity 4.8
- POLB (DNA polymerase beta): biochemical pActivity 4.05
- RAB9A (RAB9A, member RAS oncogene family): biochemical pActivity 5.5
- RORC (RAR related orphan receptor C): biochemical pActivity 5.82
- SENP6 (SUMO specific peptidase 6): biochemical pActivity 5.12
- SENP7 (SUMO specific peptidase 7): biochemical pActivity 5.27
- SENP8 (SUMO peptidase family member, NEDD8 specific): biochemical pActivity 4.41
- SMN1 (survival of motor neuron 1, telomeric): biochemical pActivity 4.65
